# autosomal dominant sensory ataxia 1

Organism: Homo sapiens
Source: Alliance of Genome Resources disease annotations
Evidence codes: IAGP association of genotype and phenotype

A hereditary ataxia characterized by gait difficulty and instability especially in dark conditions resulting from sensory loss in the extremities and without cerebellar involvement that has material basis in heterozygous mutations in the RNF170 gene on chromosome 8.

Associated genes (1):
- RNF170 (ring finger protein 170): implicated, IAGP

Identifier: DOID:0111170
Synonyms: ADSA; SNAX1
Parent terms: is a autosomal dominant disease; is a hereditary ataxia
